Organism: Homo sapiens
Source: Harmonizome dataset TISSUES Text-mining Tissue Protein Expression Evidence Scores
Set type: tissue
Association: protein-tissue associations from automated text-mining of biomedical literature
Measurement: association by text-mining

Genes (347):
IL1B, MMP3, MMP1, TNF, MMP13, CD68, IL6, PTGS2, CDH11, PRG4, CCL2, IL17A, TIMP1, VCAM1, UGDH, JUN, TNFRSF11B, NFKBIA, ACAN, TNFSF11, CD55, ICAM1, TGM4, IL17RC, TGFB1,
IL1RN, IL1A, MMP9, ADAMTS5, CXCL8, CASP3, ADAMTS4, IL32, HAS1, PDCD5, MMP2, HAS2, PHB2, NR4A2, MAPK8, ADGRE5, IKBKE, ADAMTS3, CSF2, TLR2, CXCL10, TP53, FN1, AKT1, CD44,
HAS3, FPR2, MIR346, CCL20, ACP1, CD163, PADI4, ASIC3, CHI3L2, MAP2K7, TLR4, CD4, FGF2, STAT3, TNFRSF12A, CHI3L1, OLAH, CRP, TNFRSF1B, MIF, ACP3, ANXA5, CASP8, DDR2, BCKDHA,
TLR3, PLA2G2F, MAP2K3, PTGS1, IL18, BAX, TIMP2, TP53AIP1, PARP1, AP3D1, BSG, ANPEP, IL15, CCL5, TRPV1, PLA2G10, TNIP1, KAT5, PLA2G4A, CCL3, PTGES, ITGA4, JAK2, SAA1, FADD,
TNFSF13B, MMP14, TYMP, CCR6, VEGFA, DYNLRB1, IL17RB, IL4, CXCL12, IL10, PCNA, TNFRSF6B, SEBOX, PHOSPHO2, FASLG, CCL18, LPAR1, CTSK, IL23A, IL17RA, TRAF6, PTGER4, CD40, TNFSF10, CIP2A,
LAYN, CASP9, MAPK14, PLAU, ICAM2, PLA2G1B, PLA2G2A, IL22, TAC1, IL18RAP, ENPP2, TADA1, IRF3, MKKS, FSTL1, ITGAL, SPAG16, BAIAP2L1, COL2A1, GLS, CCN1, LTBR, FOS, CCN6, MGARP,
TRIM2, RAMP2, IL33, S100A8, MKI67, HGD, XCR1, PADI2, CTSL, IL22RA1, MYDGF, AREG, EZR, MTX3, ANXA1, CTSB, RELA, HOXD11, SOCS3, GLS2, TXN, IGF1, TRPV4, HOXD9, SAA2,
THY1, PSMD3, LGSN, NRP1, PLOD2, CCR4, ADAM15, KDM2A, SPG7, NXT1, SUMO1, RIGI, CX3CR1, RBPJ, TNFRSF14, STAT1, CTSS, MAPK9, CX3CL1, IER2, CARD17P, AHR, CHUK, ANGPTL4, HSH2D,
CXCL5, MAP3K5, CCL13, WNT1, CD40LG, CD58, IRAK3, P2RX4, TPST1, CREB1, EARS2, NOS2, ADGRG2, RPS19, VIP, CABIN1, IRAK1, IGFBP5, CSF1R, IL26, MAB21L2, BTK, TRPM8, TNFRSF1A, IL18BP,
CCL7, LTB, GUSB, MSH3, PLG, CMKLR1, IRF7, MAPT, AQP1, STEAP4, CD19, SV2C, CCL8, SELE, MBTPS1, CILP, RNF11, CD38, DEFA6, ANXA2, TNFAIP3, IRAK4, BBC3, IL7, HOXD13,
HDAC1, IL1R1, FLT3LG, ADGRE2, IKBKB, NPS, IL2, MTX1, EIF2AK3, NOTCH1, TACR1, NOTCH2NLA, KNG1, NOTCH2, NSG2, CTSD, UBE2I, B2M, MBOAT2, TRPA1, AIF1, ITGAM, IL34, GDF10, CD34,
AICDA, CLEC12A, ESR1, CCR5, BCAN, SPRED1, DLL3, EGR1, BIRC5, SNX9, BID, SENP1, SAA4, CALCRL, MIR19A, POU3F3, MDM4, FAS, CNR2, EFNA3, CLU, FZD5, MIR22, LGALS8, RASGRF1,
HOXD10, SFRP5, CALCR, IFNL1, IL27RA, EGLN2, HAPLN1, ANXA11, VILL, TRAF2, TGS1, CITED2, ATF2, SLC22A4, RGMB, ADM, AVIL, RARRES2, TANK, THBS1, SYVN1, POSTN, MIR146A, PARG, EGLN3,
SFRP4, COPS5, NFKBIB, NFKBIE, UCN3, GNPDA1, NFATC1, ALX4, LPAR2, MEFV, ARRB1, RPS6KA5, ART3, LHX2, PIR, MYD88, RFC2, IL33R, FOXO1, ETS1, AGER, FGF5

Gene set: synoviocyte
Located in the synovial membrane, there are two types. Type A cells are more numerous, have phagocytic characteristics and produce degradative enzymes. Type B cells produce synovial fluid, which lubricates the joint and nurtures nourishes the articular cartilage. (BRENDA Tissue and Enzyme Source Ontology, BTO_0003742)
